METHOXYFLURANE
Homo sapiens, Probes & Drugs

Targets (21):
- GABRA6 (gamma-aminobutyric acid type A receptor subunit alpha6): positive allosteric modulator, positive modulator; drug target
- GABRA5 (gamma-aminobutyric acid type A receptor subunit alpha5): positive allosteric modulator, positive modulator; drug target
- GABRB1 (gamma-aminobutyric acid type A receptor subunit beta1): positive allosteric modulator, positive modulator; drug target
- ATP2C1 (ATPase secretory pathway Ca2+ transporting 1): inhibitor
- GRIA1 (glutamate ionotropic receptor AMPA type subunit 1): antagonist
- GLRA1 (glycine receptor alpha 1): agonist; drug target
- GABRA3 (gamma-aminobutyric acid type A receptor subunit alpha3): positive allosteric modulator, positive modulator; drug target
- GABRG2 (gamma-aminobutyric acid type A receptor subunit gamma2): positive allosteric modulator, positive modulator; drug target
- GABRB3 (gamma-aminobutyric acid type A receptor subunit beta3): positive allosteric modulator, positive modulator; drug target
- GABRD (gamma-aminobutyric acid type A receptor subunit delta): positive allosteric modulator, positive modulator; drug target
- GABRA1 (gamma-aminobutyric acid type A receptor subunit alpha1): positive allosteric modulator, positive modulator; drug target
- GABRG3 (gamma-aminobutyric acid type A receptor subunit gamma3): positive allosteric modulator, positive modulator; drug target
- KCNA1 (potassium voltage-gated channel subfamily A member 1): inducer
- GABRP (gamma-aminobutyric acid type A receptor subunit pi): positive allosteric modulator, positive modulator; drug target
- GLRB (glycine receptor beta): agonist; drug target
- GABRG1 (gamma-aminobutyric acid type A receptor subunit gamma1): positive allosteric modulator, positive modulator; drug target
- GABRB2 (gamma-aminobutyric acid type A receptor subunit beta2): positive allosteric modulator, positive modulator; drug target
- GABRQ (gamma-aminobutyric acid type A receptor subunit theta): positive allosteric modulator, positive modulator; drug target
- GABRE (gamma-aminobutyric acid type A receptor subunit epsilon): positive allosteric modulator, positive modulator; drug target
- GABRA4 (gamma-aminobutyric acid type A receptor subunit alpha4): positive allosteric modulator, positive modulator; drug target
- GABRA2 (gamma-aminobutyric acid type A receptor subunit alpha2): positive allosteric modulator, positive modulator; drug target
